Set: ZNF180 human tf ARCHS4 coexpression
Species: Homo sapiens
Database: Enrichr library ARCHS4 TFs Coexp
Set type: genes whose expression correlates most with the named gene across public RNA-seq samples
Resource: http://amp.pharm.mssm.edu/archs4

Genes (299):
ABHD15, AC007040.11, AC011753.6, AC012671.2, AC019084.7, AC025335.1, AC025750.7, AC069154.4, AC079767.3, AC133141.1, AC254944.1, ACAT2, ACTL6A, ACVR2B, ADAM1A, AF277315.13, AMZ2P1, ASAH2B, ASNSD1, ATAT1, ATP5MGP4, BAZ2B, BEND5, BNIP3P5, BRD8,
BTF3L4, BUB1B, C18orf32, C8orf44-SGK3, C9orf72, CBX5, CCDC126, CCDC38, CCNE2, CEACAM22P, CENPK, CEP135, CEP15, CH17-264B6.4, CHD7, CHEK1, CLCP1, CLSPN, CNOT10, CNOT7, CNOT9, CNTN4, COX15, COX7B, CRMP1,
CTC-471J1.10, CTC-527H23.1, CTD-2515H24.1, CTD-2651B20.2, CTD-3105H18.5, CYSTM1, DAAM1, DCLRE1C, DDX52, DIABLO, DLX1, DLX2, DLX5, DNTTIP2, DUSP8P5, E2F7, EDRF1, EED, EEF1B2P5, EIF1B, EIF4E, ELOCP31, EPM2AIP1, ERMARD, ESCO2,
FAM110B, FAM111B, FAM124B, FAM131C, FAM185A, FANCD2P2, FAXC, FNBP1L, GALK2, GCK, GEN1, GHC-210E9.2, GINS2, GINS3, GLP1R, GMNN, GNAI3, GOLGA2P2Y, GPR150, GSTA4, GYG2P1, H2AZ1, HAT1, HDAC2, HEATR6,
HNRNPDL, HS3ST3B1, HSBP1, HSD17B7P2, HSPE1P5, IFT88, JPT1, KCND3, KIAA1958, KIF15, KRT18P48, KRT18P8, LAMTOR5, LANCL2, LCOR, LCORL, LINC02210, LRRC37A5P, LRRC57, MAP2K6, MAPK1IP1L, MARCKS, MASTL, MCM9, MED19,
MELK, METTL6, MKLN1, MLLT10P2, MNS1, MORF4L1, MRM2, MRPL42, MRPS26, MSL3B, MTCO1P14, MTCO1P24, MTCO2P2, MYL10, MYO3A, NFIL3, NKRF, NOC3L, NSMCE3, NUP54, NUSAP1, NUTM2F, PAICSP4, PAIP1P1, PARP2,
PCDHB2, PCLAF, PCNX4, PDS5B, PFN2, PGBD4P1, PMFBP1, POT1, POU3F2, PPIP5K2, PRIM1, PRPSAP2, PSPH, PTGES3P2, PXYLP1, R3HCC1L, RAD51AP1, RBPJ, RMI1, RNASEH1, RO60, RP1-52D1.1, RP11-108B14.4, RP11-111M22.2, RP11-198M15.1,
RP11-203M5.6, RP11-306K13.1, RP11-325E5.4, RP11-333E13.4, RP11-363H12.1, RP11-385J1.3, RP11-402G3.4, RP11-432B6.1, RP11-447H19.1, RP11-451O13.1, RP11-452K20.1, RP11-531F16.3, RP11-673D15.9, RP11-708H21.1, RP11-722G7.1, RP11-90P5.1, RP4-535B20.2, RP4-740C4.5, RP4-800G7.1, RP4-800M22.4, RP5-878I13.1, RPGRIP1L, RPL17P37, RPL29P25, RPL7AP28,
RPL7P27, RPL9P2, RPRML, RPS3AP6, RPS4XP10, RPS4XP20, RRM1, RTL10, RTP1, S100Z, SDCBPP3, SETBP1, SKP1, SLC25A21, SLITRK6, SMAD2, SMC3, SNAPC3, SOCS4, SOX4, SPC25, SPCS2P3, SPDYA, SREK1, SRR,
SRSF10, SRSF3, SRSF7, SUMO2, SUV39H2, SVOP, TAS2R4, TBC1D31, TDP1, TEX12, TIA1, TIPIN, TMEM116, TMEM184C, TMEM213, TMEM45B, TMSB15A, TPI1P4, TPK1, TPRKB, TRNAU1AP, TSPAN2, TUBA1A, TUBB2A, UBA52P7,
UBE2T, USP37, VIRMA, VMA21, XXBAC-B562F10.11, YPEL5P2, ZBED5, ZBTB34, ZGRF1, ZIK1, ZNF100, ZNF195, ZNF230, ZNF248, ZNF257, ZNF280C, ZNF283, ZNF320, ZNF404, ZNF416, ZNF426, ZNF439, ZNF443, ZNF502, ZNF514,
ZNF549, ZNF559-ZNF177, ZNF566, ZNF583, ZNF596, ZNF606, ZNF615, ZNF620, ZNF670, ZNF714, ZNF738, ZNF772, ZNF793, ZNF845, ZNF849P, ZNF850, ZNF875, ZNF90P3, ZNF92, ZNF969P, ZNHIT3, ZSCAN16, ZSWIM7, ZWILCH
